Relations of Homo sapiens ACTN4 in curated interaction databases, through Pathway Commons

ACTN4 interacts with ACADVL (HPRD) [PMID 16212417]; ACE2 (BioGRID) [PMID 34709727]; ACO2 (BioGRID) [PMID 24981860]; ACTA1 (BioGRID) [PMID 19920151]; ACTB (IntAct/BioGRID/HPRD) [PMID 16212417, 16944923, 26496610, 34079125, 35831314]; ACTC1 (BioGRID/HPRD) [PMID 12042308, 30890647]; ACTG1 (HPRD) [PMID 16212417]; ACTG2 (HPRD) [PMID 16212417]; ACTN1 (BioGRID) [PMID 22863883, 22939629, 35271311]; ACTN2 (BioGRID/HPRD) [PMID 11724819, 22939629]; ACTN3 (IntAct/BioGRID/HPRD) [PMID 10656685, 25416956, 32296183]; ACTR2 (BioGRID) [PMID 35271311]; ADORA2A (HPRD) [PMID 12837758]; AGO2 (BioGRID) [PMID 35831314]; AGR2 (BioGRID) [PMID 30575818]; AGRN (BioGRID) [PMID 29872149]; AHCY (IntAct/BioGRID) [PMID 24981860, 28877994]; AHCYL1 (BioGRID) [PMID 35831314]; AHNAK (BioGRID) [PMID 26344197]; AIF1L (BioGRID) [PMID 35271311]; ALB (HPRD) [PMID 16212417]; ALDOA (BioGRID) [PMID 26344197]; ALDOC (BioGRID) [PMID 26344197]; ALK (BioGRID) [PMID 16105984]; ANKFY1 (BioGRID) [PMID 34079125].
ACTN4 interacts with ANLN (IntAct/BioGRID) [PMID 26496610, 31586073]; ANP32B (HPRD) [PMID 16212417]; ANPEP (BioGRID) [PMID 34709727]; ANXA6 (HPRD) [PMID 16944923]; APC2 (HPRD) [PMID 16212417]; AR (BioGRID) [PMID 32814769]; ARHGAP24 (BioGRID) [PMID 36168627]; ARID1A (BioGRID) [PMID 35390516]; ARMC5 (BioGRID) [PMID 35687106]; ARPC1A (BioGRID) [PMID 35271311]; ARPC1B (BioGRID) [PMID 35271311, 36380368]; ARPC2 (BioGRID) [PMID 35271311]; ARPC4 (BioGRID) [PMID 35271311]; ARPC5 (BioGRID) [PMID 35271311]; ARPC5L (BioGRID) [PMID 35271311]; ATG16L1 (BioGRID) [PMID 30196744]; ATP6V1B1 (HPRD) [PMID 10915794]; ATXN2 (BioGRID) [PMID 35831314]; ATXN3 (BioGRID) [PMID 30455355]; ATXN7 (IntAct/BioGRID) [PMID 21078624]; BAP1 (BioGRID) [PMID 35446349]; BGLT3 (BioGRID) [PMID 32347575]; BIRC3 (BioGRID) [PMID 30948266]; BMP7 (IntAct/BioGRID) [PMID 25416956]; BRF1 (BioGRID) [PMID 30413534].
ACTN4 interacts with BSG (BioGRID) [PMID 34709727]; BTF3 (BioGRID) [PMID 33644029]; C14orf119 (IntAct/BioGRID) [PMID 32296183]; C1QBP (HPRD) [PMID 16212417]; CALD1 (BioGRID) [PMID 35271311]; CALM1 (BioGRID) [PMID 35271311]; CALM2 (BioGRID) [PMID 35271311]; CALM3 (BioGRID) [PMID 35271311]; CAMK2A (BIND/BioGRID/HPRD) [PMID 11160423]; CAMK2B (BIND/BioGRID/HPRD) [PMID 11160423]; CAMK2G (HPRD) [PMID 11160423]; CANX (BioGRID) [PMID 24981860]; CAPZA1 (BioGRID/HPRD) [PMID 16212417, 35271311]; CAPZA2 (IntAct/BioGRID/HPRD) [PMID 16212417, 26496610, 35271311]; CAPZB (BioGRID) [PMID 35271311]; CCDC8 (BioGRID) [PMID 24711643]; CCNF (BioGRID) [PMID 36114006]; CD81 (BioGRID) [PMID 23463506]; CDC73 (BioGRID) [PMID 27462432]; CDH1 (IntAct/BioGRID/HPRD) [PMID 16212417]; CDK5RAP2 (IntAct) [PMID 35709258]; CDK9 (BioGRID) [PMID 26209609]; CDKN2A (IntAct/BioGRID) [PMID 17955473]; CEP63 (IntAct) [PMID 35709258]; CFTR (IntAct/BioGRID) [PMID 26618866, 29924966, 36012204].
ACTN4 interacts with CHMP4B (BioGRID) [PMID 31586073]; CHMP4C (BioGRID) [PMID 31586073]; CIT (BioGRID) [PMID 31586073]; CKB (BioGRID) [PMID 26344197]; CLEC4D (BioGRID) [PMID 34709727]; CLEC4E (BioGRID) [PMID 34709727]; CLTC (BioGRID) [PMID 35831314]; COIL (IntAct/BioGRID/HPRD) [PMID 16713569]; COL17A1 (BioGRID/HPRD) [PMID 11739652]; CTBP1 (IntAct) [PMID 31041561]; CTNNA1 (HPRD) [PMID 16212417]; CTNNB1 (IntAct/BioGRID/HPRD) [PMID 16204054, 16212417, 25241761]; CTSB (BioGRID) [PMID 34709727]; CTSL (BioGRID) [PMID 34709727]; CTSS (BioGRID) [PMID 34709727]; CTTN (IntAct/BioGRID) [PMID 28877994, 35271311]; CUL3 (BioGRID) [PMID 35563538]; CUL7 (BioGRID) [PMID 24711643]; CYB5B (BioGRID) [PMID 31536960]; CYC1 (BioGRID) [PMID 26344197]; DAPK1 (IntAct/BioGRID) [PMID 32707033]; DBN1 (IntAct/BioGRID) [PMID 26496610]; DDIAS (BioGRID) [PMID 28079882]; DDX24 (BioGRID) [PMID 35864588]; DHX9 (BioGRID) [PMID 35831314].
ACTN4 interacts with DLD (IntAct/BioGRID) [PMID 29128334]; DNM1L (IntAct/BioGRID) [PMID 29128334]; DOT1L (BioGRID) [PMID 35850772]; DPP4 (BioGRID) [PMID 34709727]; DPP8 (BioGRID) [PMID 35831314]; DSCAM (IntAct) [PMID 35914814]; DSCR9 (IntAct) [PMID 35914814]; DYNC1LI1 (BioGRID) [PMID 28718761]; ECSIT (BioGRID) [PMID 26344197]; ECT2 (BioGRID) [PMID 31586073]; EGFR (IntAct/BioGRID) [PMID 24658140, 25402006, 26320552, 31980649]; EIF3C (BioGRID) [PMID 35831314]; EIF3F (BioGRID) [PMID 31527668]; ELAVL1 (BioGRID) [PMID 19322201]; EPRS1 (BioGRID) [PMID 35831314]; ERP44 (BioGRID) [PMID 24981860]; ESR1 (IntAct/BioGRID) [PMID 21078666, 25604459]; ESR2 (IntAct) [PMID 25604459]; EZH2 (BioGRID) [PMID 36517590]; EZR (BioGRID) [PMID 34079125]; FANCD2 (BioGRID) [PMID 31180492]; FBXO43 (BioGRID) [PMID 34645483]; FDPS (BioGRID) [PMID 35831314]; FGD5 (BioGRID) [PMID 33762435]; FLNA (IntAct/BioGRID/HPRD) [PMID 16944923, 26496610].
ACTN4 interacts with FMNL1 (BioGRID) [PMID 23182705]; FN1 (IntAct/BioGRID) [PMID 19738201]; FOLR1 (BioGRID) [PMID 34185411]; FOXO1 (BioGRID) [PMID 36964488]; FURIN (BioGRID) [PMID 34709727]; GAPDH (BioGRID) [PMID 35831314]; GBF1 (BioGRID) [PMID 31519766]; GGH (BioGRID) [PMID 24981860]; GLDC (BioGRID) [PMID 34244482]; GNB2 (BioGRID) [PMID 23326349]; GRB2 (IntAct) [PMID 12577067]; GRIN1 (BioGRID) [PMID 16510730]; GSK3A (BioGRID) [PMID 36779422]; GSK3B (BioGRID) [PMID 36779422]; GSN (BioGRID/HPRD) [PMID 11733011]; HADHB (BioGRID) [PMID 31536960]; HASPIN (IntAct/BioGRID) [PMID 32707033]; HDAC2 (BioGRID) [PMID 30737378]; HDAC4 (BioGRID) [PMID 27684187]; HDAC5 (BioGRID) [PMID 21081666]; HDAC6 (BioGRID) [PMID 35676659]; HDAC7 (BioGRID) [PMID 16980305]; HGS (BioGRID) [PMID 15772161, 22863883, 26819309, 35831314]; HMGB1 (BioGRID) [PMID 35831314]; HMGB3 (BioGRID) [PMID 35831314].
ACTN4 interacts with HNRNPA1 (BioGRID) [PMID 35831314]; HNRNPA2B1 (BioGRID) [PMID 35831314]; HNRNPAB (BioGRID) [PMID 35831314]; HNRNPD (BioGRID) [PMID 35831314]; HNRNPH1 (BioGRID) [PMID 26760575]; HNRNPL (BioGRID) [PMID 35831314]; HNRNPR (BioGRID) [PMID 35831314]; HNRNPU (BioGRID) [PMID 35831314]; HPCAL1 (BioGRID) [PMID 11707406]; HSF1 (BioGRID) [PMID 35831314]; HSP90AA1 (HPRD) [PMID 16212417]; HSP90AB1 (BioGRID) [PMID 35831314]; HSPA1A (BioGRID/HPRD) [PMID 16212417, 32687490, 35831314]; HSPA1B (BioGRID/HPRD) [PMID 16212417, 32687490, 35831314]; HSPA5 (BioGRID/HPRD) [PMID 16212417, 36042349]; HSPA7 (BioGRID) [PMID 32687490, 35831314]; HSPA8 (BioGRID) [PMID 32687490, 35831314]; HSPA9 (HPRD) [PMID 16212417]; HSPB1 (IntAct/BioGRID) [PMID 25277244]; HSPD1 (HPRD) [PMID 16212417]; HTRA4 (IntAct/BioGRID) [PMID 31470122]; HUWE1 (BioGRID) [PMID 25147182]; ICAM1 (BioGRID) [PMID 23463506]; IDH2 (BioGRID) [PMID 24981860]; IDH3A (BioGRID) [PMID 26344197].
ACTN4 interacts with IFITM1 (BioGRID) [PMID 34709727]; IFITM3 (BioGRID) [PMID 34709727]; IGSF8 (BioGRID) [PMID 23463506]; ILF2 (BioGRID) [PMID 35831314]; ILF3 (BioGRID) [PMID 35831314]; INO80 (BioGRID) [PMID 20197409]; INPPL1 (BioGRID) [PMID 35271311]; INSIG1 (BioGRID) [PMID 32322062]; INSIG2 (BioGRID) [PMID 32322062]; IQGAP1 (IntAct/BioGRID) [PMID 22662192, 26496610]; ISG15 (BioGRID) [PMID 16009940, 33024031]; ITGA4 (BioGRID) [PMID 22623428]; ITGB1 (HPRD) [PMID 2116421]; KCTD9 (BioGRID) [PMID 36055981]; KDM4C (IntAct/BioGRID) [PMID 24981860]; KIF14 (BioGRID) [PMID 31586073]; KIF1B (BioGRID) [PMID 35831314]; KIF20A (BioGRID) [PMID 31586073]; KPNA2 (BioGRID) [PMID 21988832]; KRT1 (HPRD) [PMID 16212417, 16944923]; KRT10 (HPRD) [PMID 16944923]; KRT18 (HPRD) [PMID 16212417]; KRT8 (HPRD) [PMID 16212417, 16944923]; KRT9 (HPRD) [PMID 16212417]; LAMA3 (BioGRID) [PMID 35831314].
ACTN4 interacts with LCMT2 (IntAct/BioGRID) [PMID 25910212]; LGALS9 (BioGRID) [PMID 31995728]; LHPP (BioGRID) [PMID 33948363]; LIMA1 (IntAct/BioGRID) [PMID 26496610]; LMNA (HPRD) [PMID 16212417]; LMO7 (BioGRID) [PMID 35271311]; LNX1 (IntAct/BioGRID) [PMID 32296183]; LOXL2 (BioGRID) [PMID 31409639]; LRRC7 (BIND/HPRD) [PMID 11160423]; LRRK1 (IntAct) [PMID 24947832]; LRRK2 (IntAct) [PMID 31046837]; LUZP4 (BioGRID) [PMID 25662211]; MAGI1 (BioGRID/HPRD) [PMID 12042308]; MAP3K2 (IntAct/BioGRID) [PMID 32707033]; MAP3K3 (IntAct) [PMID 14743216]; MAPK7 (BioGRID) [PMID 21988832]; MAPRE1 (IntAct/BioGRID) [PMID 26496610]; MAPT (IntAct) [PMID 35063084]; MCFD2 (BioGRID) [PMID 26344197]; MCM2 (BioGRID) [PMID 25963833]; MCM5 (HPRD) [PMID 16212417]; MDP1 (BioGRID) [PMID 28675297]; MEF2A (BioGRID) [PMID 16980305]; MEOX2 (IntAct/BioGRID) [PMID 25910212]; MICALL2 (IntAct/BioGRID) [PMID 32296183].
ACTN4 interacts with MKI67 (IntAct/BioGRID) [PMID 26949251]; MOB4 (BioGRID) [PMID 37536630]; MYC (BioGRID) [PMID 29467282, 35013218]; MYEF2 (IntAct/BioGRID) [PMID 26496610]; MYH15 (BioGRID) [PMID 26344197]; MYH2 (BioGRID) [PMID 26344197]; MYH7B (BioGRID) [PMID 26344197]; MYH9 (IntAct/BioGRID) [PMID 26496610]; MYO18A (IntAct/BioGRID) [PMID 26496610]; MYO19 (IntAct/BioGRID) [PMID 26496610]; MYO1B (BioGRID) [PMID 35271311]; MYO1C (IntAct/BioGRID) [PMID 26496610]; MYO5C (IntAct/BioGRID) [PMID 26496610]; MYOZ1 (IntAct/BioGRID/HPRD) [PMID 16189514]; MYOZ2 (IntAct/BioGRID/HPRD) [PMID 10688190, 16189514, 19447967, 25416956, 25910212, 26871637 and 1 more]; NAPA (IntAct) [PMID 28877994]; NAPG (IntAct) [PMID 28877994]; NCAPG2 (BioGRID) [PMID 26344197]; NCBP1 (BioGRID) [PMID 35831314]; NCL (BioGRID) [PMID 27049334, 35831314]; NEB (HPRD) [PMID 11882289]; NEK4 (IntAct/BioGRID) [PMID 25798074]; NFYA (BioGRID) [PMID 15364540]; NHERF2 (IntAct/BioGRID/HPRD) [PMID 11948184, 27173435]; NIPSNAP2 (BioGRID/HPRD) [PMID 16212417, 31536960].
ACTN4 interacts with NMRAL1 (BioGRID) [PMID 31796584]; NOS2 (HPRD) [PMID 12960352]; NOS3 (IntAct/BioGRID) [PMID 21163940]; NPM1 (BioGRID) [PMID 22351778]; NRP1 (BioGRID) [PMID 34709727]; NSRP1 (BioGRID) [PMID 35831314]; NTRK1 (BioGRID) [PMID 25921289]; NUDCD2 (BioGRID) [PMID 32665550]; NUPR1 (BioGRID) [PMID 32780723]; OBSL1 (BioGRID) [PMID 24711643]; OSBP (BioGRID) [PMID 35831314]; OTUD3 (BioGRID) [PMID 34380780]; PABPC1 (BioGRID) [PMID 35831314]; PABPC4 (BioGRID) [PMID 35831314]; PABPN1 (BioGRID) [PMID 35831314]; PDE4B (BioGRID) [PMID 34039624]; PDHA1 (IntAct/BioGRID) [PMID 29128334]; PDLIM1 (BIND/IntAct/BioGRID/HPRD) [PMID 10753915, 16189514, 26186194, 28514442, 29892012, 33961781 and 1 more]; PDLIM7 (IntAct/BioGRID) [PMID 26496610, 28514442]; PER2 (BioGRID) [PMID 35122331]; PHGDH (IntAct) [PMID 28877994]; PIAS1 (BioGRID) [PMID 34537242]; PIK3C2A (BioGRID) [PMID 35271311]; PIM3 (IntAct/BioGRID) [PMID 32707033]; PINK1 (BioGRID) [PMID 31300519].
ACTN4 interacts with PIPOX (HPRD) [PMID 16212417]; PLEC (HPRD) [PMID 16944923]; PLEKHA4 (BioGRID) [PMID 31091453]; PLEKHA7 (IntAct) [PMID 28877994]; PML (BioGRID) [PMID 22351778]; POC5 (IntAct) [PMID 35709258]; POLR2E (HPRD) [PMID 16212417]; POT1 (IntAct/BioGRID) [PMID 21988832]; PPARG (IntAct/DIP) [PMID 22351778]; PPM1D (IntAct/BioGRID) [PMID 28330616]; PPP1CB (IntAct/BioGRID) [PMID 26496610]; PPP1R12A (BioGRID) [PMID 35271311]; PPP1R9B (BioGRID) [PMID 35271311]; PPP2R5E (BioGRID) [PMID 35831314]; PRC1 (BioGRID) [PMID 31586073]; PRKCI (BioGRID) [PMID 35831314]; PRKCZ (IntAct/BioGRID) [PMID 32707033]; PRKN (BioGRID) [PMID 35256949, 35509820]; PRMT5 (BioGRID) [PMID 30542119]; PRNP (IntAct/BioGRID) [PMID 29791485]; PRPF8 (BioGRID) [PMID 28515276]; PSMA1 (BioGRID) [PMID 35831314]; PSMA3 (BioGRID) [PMID 22079093]; PSMA6 (BioGRID) [PMID 26344197]; PSMB5 (BioGRID) [PMID 26344197].
ACTN4 interacts with PSMB8 (BioGRID) [PMID 26344197]; PTGER4 (IntAct/BioGRID) [PMID 28298427]; PTPN11 (HPRD) [PMID 11382784]; PTPN6 (HPRD) [PMID 15070900]; PUS7 (BioGRID) [PMID 26344197]; RAD18 (BioGRID) [PMID 27377895]; RARA (IntAct/DIP/BioGRID) [PMID 22351778]; RBBP7 (BioGRID) [PMID 35831314]; RBM39 (BioGRID) [PMID 28302793]; RDX (BioGRID) [PMID 34079125]; RELA (BioGRID) [PMID 18215660, 30542119]; RGS9 (BioGRID) [PMID 16510730]; RHOF (BioGRID) [PMID 31871319]; RIN3 (IntAct/BioGRID) [PMID 32552912]; RIPK3 (IntAct) [PMID 14743216]; RNF38 (BioGRID) [PMID 35568845]; RNF4 (BioGRID) [PMID 29180619, 32521226]; RO60 (BioGRID) [PMID 35831314]; RPLP0 (BioGRID) [PMID 35831314]; RPN1 (IntAct) [PMID 28877994]; RPRD1B (IntAct) [PMID 28877994]; RPS27 (BioGRID) [PMID 21988832]; RPS3 (BioGRID) [PMID 35831314]; RPS3A (BioGRID) [PMID 35831314]; RPS9 (BioGRID) [PMID 35831314].
ACTN4 interacts with RPSA (IntAct/HPRD) [PMID 16212417, 28877994]; RRBP1 (IntAct) [PMID 28877994]; RSPRY1 (IntAct) [PMID 28877994]; SACS (IntAct/BioGRID/HPRD) [PMID 16713569]; SAFB (IntAct) [PMID 28877994]; SAR1B (BioGRID) [PMID 35271311]; SCRIB (IntAct) [PMID 24550280]; SDC4 (IntAct) [PMID 28877994]; SEC13 (IntAct) [PMID 28877994]; SEC23A (IntAct/HPRD) [PMID 16212417, 28877994]; SEC23B (IntAct) [PMID 28877994]; SEC24C (IntAct) [PMID 28877994]; SEC61B (HPRD) [PMID 16212417]; SEH1L (IntAct) [PMID 28877994]; SEMA7A (IntAct) [PMID 28877994]; SEPHS1 (IntAct) [PMID 28877994]; SEPTIN2 (IntAct) [PMID 28877994]; SEPTIN7 (IntAct) [PMID 28877994]; SEPTIN9 (BioGRID) [PMID 30975701]; SERPINE1 (HPRD) [PMID 15493875]; SERPINH1 (IntAct) [PMID 28877994]; SET (IntAct/HPRD) [PMID 16212417, 28877994]; SETD1A (IntAct) [PMID 28877994]; SF1 (IntAct) [PMID 28877994]; SF3A3 (BioGRID) [PMID 22863883].
ACTN4 interacts with SFPQ (IntAct) [PMID 28877994]; SGF29 (IntAct) [PMID 28877994]; SGTA (IntAct/BioGRID) [PMID 28877994, 35831314]; SH2D3C (IntAct/BioGRID) [PMID 31980649]; SH3GL1 (IntAct) [PMID 28877994]; SH3KBP1 (IntAct) [PMID 28877994]; SHC1 (BioGRID) [PMID 19380743]; SHKBP1 (IntAct) [PMID 28877994]; SHMT2 (BioGRID) [PMID 24981860]; SIK2 (BioGRID) [PMID 33947818]; SIN3B (IntAct/BioGRID) [PMID 26496610]; SIPA1L3 (IntAct) [PMID 28877994]; SIRT7 (BioGRID) [PMID 22586326]; SLBP (IntAct) [PMID 28877994]; SLC2A4 (BioGRID/HPRD) [PMID 16396496]; SMCHD1 (BioGRID) [PMID 24981860]; SMN1 (IntAct) [PMID 28877994]; SMN2 (IntAct) [PMID 28877994]; SMTN (IntAct) [PMID 28877994]; SNRNP70 (IntAct) [PMID 28877994]; SNW1 (IntAct) [PMID 28877994]; SNX9 (IntAct) [PMID 28877994]; SOD1 (IntAct/BioGRID) [PMID 29128334]; SORBS1 (IntAct) [PMID 28877994]; SORBS2 (IntAct/BioGRID) [PMID 25910212, 28877994].
ACTN4 interacts with SOX2 (BioGRID) [PMID 21280222]; SPECC1L (BioGRID) [PMID 35271311]; SPINT1 (IntAct) [PMID 28877994]; SPTAN1 (IntAct/HPRD) [PMID 16944923, 28877994]; SPTBN1 (IntAct) [PMID 28877994]; SQSTM1 (IntAct) [PMID 28877994]; SRC (IntAct/BioGRID) [PMID 28877994, 31980649]; SRRM2 (IntAct) [PMID 28877994]; SRRT (IntAct) [PMID 28877994]; SSH1 (IntAct/BioGRID) [PMID 27880917]; SSR1 (IntAct) [PMID 28877994]; ST13 (BioGRID) [PMID 35831314]; STAG1 (BioGRID) [PMID 35271311]; STAT1 (IntAct/BioGRID) [PMID 20936779]; STIP1 (BioGRID) [PMID 33239621]; STOML2 (IntAct) [PMID 28877994]; STON2 (IntAct) [PMID 28877994]; SUN2 (IntAct) [PMID 22555292]; SVIL (BioGRID) [PMID 12202484, 35831314]; SYNCRIP (BioGRID) [PMID 35831314]; SYNJ2BP (BioGRID) [PMID 31536960]; SYNPO (IntAct/BioGRID) [PMID 26496610]; TBCD (BioGRID) [PMID 35831314]; TBCK (IntAct/BioGRID) [PMID 32707033]; TENT5C (BioGRID) [PMID 32963011].
ACTN4 interacts with TES (BioGRID) [PMID 28378594]; TFAP2A (IntAct) [PMID 24835590]; TFAP2C (IntAct) [PMID 24835590]; TFG (HPRD) [PMID 16212417]; TFRC (BioGRID) [PMID 34709727]; TGM2 (HPRD) [PMID 16212417]; TJP1 (IntAct/BioGRID/HPRD) [PMID 16944923]; TMEM106B (BioGRID) [PMID 33545068]; TMPRSS11B (BioGRID) [PMID 34709727]; TMPRSS2 (BioGRID) [PMID 34709727]; TMPRSS4 (BioGRID) [PMID 34709727]; TNIP2 (BioGRID) [PMID 27609421]; TOP3B (BioGRID) [PMID 34709727]; TP53 (BioGRID) [PMID 32807901]; TPM1 (BioGRID) [PMID 26344197]; TPM2 (BioGRID) [PMID 26344197]; TPM3 (BioGRID) [PMID 26344197]; TPM4 (BioGRID) [PMID 26344197]; TRAF3IP1 (IntAct/BioGRID) [PMID 20391533]; TRIM21 (BioGRID) [PMID 32051585]; TRIM23 (BioGRID) [PMID 26871637]; TRIM25 (BioGRID) [PMID 29117863]; TRIM28 (HPRD) [PMID 16212417]; TRIM3 (BioGRID/HPRD) [PMID 10673389, 15772161, 30542119]; TRIM33 (BioGRID) [PMID 36261009].
ACTN4 interacts with TRIM37 (BioGRID) [PMID 33194618]; TRIM64 (BioGRID) [PMID 36229750]; TRIM67 (BioGRID) [PMID 36215168]; TRIP12 (BioGRID) [PMID 35831314]; TSG101 (BioGRID) [PMID 26344197]; TTN (IntAct/BioGRID) [PMID 23414517]; TUBA1C (HPRD) [PMID 16944923]; TUBB (HPRD) [PMID 16944923]; TUBB4A (HPRD) [PMID 16944923]; TXN (IntAct/BioGRID) [PMID 21988832]; UBASH3B (BioGRID) [PMID 19380743]; UBE2M (BioGRID) [PMID 28581483]; UBR5 (BioGRID) [PMID 33777788]; UBTF (BioGRID) [PMID 20197409]; UCHL5 (BioGRID) [PMID 21800051]; UGT2B7 (IntAct) [PMID 24366439]; USP14 (BioGRID) [PMID 30425250]; USP6NL (BioGRID/HPRD) [PMID 15152255]; VASP (BioGRID) [PMID 34079125]; VCAM1 (IntAct/BioGRID) [PMID 19738201, 22623428]; VCL (BIND/HPRD) [PMID 11724819, 15988023]; VCP (BioGRID) [PMID 22863883]; VDAC3 (BioGRID) [PMID 31536960]; VDR (BioGRID) [PMID 21078666]; VIM (HPRD) [PMID 16944923].
ACTN4 interacts with VIRMA (BioGRID) [PMID 29507755]; WASL (BioGRID) [PMID 35831314]; XRCC5 (HPRD) [PMID 16212417]; YBX1 (IntAct/BioGRID) [PMID 25497084, 35831314]; YBX3 (BioGRID) [PMID 35831314]; YWHAE (BioGRID) [PMID 23472066]; YWHAG (BioGRID) [PMID 35831314]; YWHAZ (IntAct) [PMID 15161933]; ZBTB18 (IntAct) [PMID 35800763]; ZRANB1 (BioGRID) [PMID 35944360]; ZYX (BioGRID) [PMID 34079125].
ACTN4 is in a complex with ACTB (CORUM) [PMID 11707406]; CAMK2A (CORUM) [PMID 11160423]; HGS (CORUM) [PMID 15772161]; HSP90AB1 (CORUM) [PMID 11707406]; HSPA1A (CORUM) [PMID 11707406]; HSPA8 (CORUM) [PMID 11707406]; ITGB2 (CORUM) [PMID 11707406]; LAMA3 (CORUM) [PMID 11707406]; LRRC7 (CORUM) [PMID 11160423]; MPP3 (CORUM) [PMID 11707406]; MYO5B (CORUM) [PMID 15772161]; NHERF1 (CORUM) [PMID 26432781]; NHERF2 (CORUM) [PMID 11948184]; P2RX7 (CORUM) [PMID 11707406]; PI4KA (CORUM) [PMID 11707406]; PTPRB (CORUM) [PMID 11707406]; SLC9A3 (CORUM) [PMID 11948184]; SVIL (CORUM) [PMID 11707406]; TRIM3 (CORUM) [PMID 15772161].